# immunodeficiency 73c with defective neutrophil chemotaxis and hypogammaglobulinemia

Organism: Xenopus laevis
Source: Alliance of Genome Resources disease annotations
Evidence codes: IEA electronic annotation

A combined immunodeficiency characterized by onset of recurrent infection in early childhood, impaired neutrophil chemotaxis, decreased B cells, hypogammaglobulinemia, and other variable features that has material basis in homozygous or compound heterozygous mutation in the RAC2 gene on chromosome 22q12.

Associated genes (2):
- rac2.L (Rac family small GTPase 2 L homeolog): implicated via orthology, IEA based on RAC2 (Hsa)
- rac2.S (Rac family small GTPase 2 S homeolog): implicated via orthology, IEA based on RAC2 (Hsa)

Identifier: DOID:0112062
Synonyms: IMD73C; immunodeficiency 73C
Parent terms: is a autosomal recessive disease; is a combined immunodeficiency
